MYC 18940864 CHIPCHIP HL60 HUMAN
Homo sapiens, ChEA3, literature ChIP-seq library

Content: genes bound by the factor in one published ChIP-seq study

Putative targets (690):
ABCB5, ABCF1, ABRA, ABT1, ACKR3, ACP1, ACVR2B, ADAMTS13, ADGRB2, ADGRL2, AFF3, AGTRAP, AHSA1, AKAP13, AKAP9, AKR1A1, ALDH7A1, ALG9, ALX4, AMDHD1, AMMECR1L, AMZ1, AMZ2, ANKMY2, ANKRD20A3P,
ANO5, AP2A2, AP3S1, AP4M1, AQP11, AQP3, ARHGAP12, ARL4D, ARL6IP1, ASB7, ASPHD2, ASPNAT, ASTN2, ATAD1, ATOSB, ATP1A1, ATP6V1G1, ATPAF1, ATXN2L, B3GALT2, BAIAP2, BANK1, BARX1, BCAT2, BCL7C,
BCLAF1, BHLHE22, BLOC1S3, BMP8B, BNC1, BNC2, BNIP1, BPNT2, BRI3BP, BTBD3, BUB3, BYSL, BZW2, C2CD4B, CACYBP, CALM1, CAPG, CAPRIN2, CASP8AP2, CATIP, CBX2, CBX4, CBX5, CBX8, CCDC27,
CCDC38, CCDC8, CCDC85B, CCNJ, CCT5, CD101, CD160, CD300E, CD44, CD5, CD58, CD6, CDC14A, CDC7, CDC73, CDCA2, CDH13, CDH2, CDKN2C, CDRT15, CDS1, CENPS, CERK, CHCHD5, CHCHD7,
CHID1, CHMP6, CHN2, CHRM3, CHRNA7, CHST9, CIB2, CKMT1B, CLASP1, CLDN18, CLDN23, CLEC2D, CLNS1A, CNN1, COL5A3, COL9A1, COPS4, CPLX4, CPS1, CPVL, CRLF3, CROCC, CST7, CSTF3, CTF1,
CTIF, CTSA, CWH43, CXCR4, CYGB, CYP7B1, DAP, DCAF13, DCAF4L1, DCTD, DDX1, DDX11, DDX21, DDX23, DDX50, DEFB131A, DGKB, DHRS9, DHX16, DHX30, DHX37, DIRAS3, DIRC1, DIS3, DNAJB1,
DNAJC19, DNTTIP2, DOCK2, DROSHA, DTL, DUS3L, EBAG9, ECSIT, EED, EFCAB14, EFL1, EFR3A, EHMT2, EIF3F, ELF1, ELF2, ELOVL5, EMC1, EOMES, ERCC1, ERCC4, ERI2, ERN1, ESD, ETAA1,
ETV1, EVX1, EXOG, EXT2, FABP2, FAM180A, FAM74A1, FAM90A1, FASTKD2, FASTKD4, FBXL12, FBXO33, FBXO5, FBXW7, FCN3, FGF21, FGF8, FHOD3, FIBP, FIP1L1, FLCN, FMN2, FMNL3, FOXC2, FOXD2,
FOXE3, FOXF2, FOXK2, FOXQ1, FUT9, FXN, FXR1, FZD2, G3BP2, GALR1, GAP43, GAS1, GATB, GBE1, GCAT, GCLC, GCLM, GDAP2, GDF9, GET1, GFOD3P, GINS2, GJA1, GLS2, GMNN,
GNG2, GNL1, GOLGA2P11, GOSR1, GPATCH8, GPR151, GRAP, GRK4, GRPEL2, GSE1, GULP1, GUSBP4, H1-0, H2AC13, H2AC6, H2BC13, H2BC4, H3C14, H3C15, H4C14, HELT, HFM1, HJV, HLCS, HMGN1,
HMX2, HNRNPA1, HOXA13, HOXB1, HOXB2, HOXD1, HPS4, HS3ST3B1, HSBP1, HTR2A, HTT, IARS1, IBTK, IGSF22, IL12RB2, IL5, INSC, INTS7, INTU, IPO8, IQGAP3, IRF1, ITGAV, IWS1, JAG2,
JAK2, KBTBD6, KBTBD7, KCMF1, KCNQ3, KCTD18, KCTD9, KDM4C, KHDRBS1, KIF20B, KIF23, KIF5B, KIF9, KLC4, KLHDC3, KLHL1, KLHL18, KLRB1, KMT2E, KREMEN2, LANCL1, LAPTM4B, LCORL, LDLR, LGI2,
LHX8, LINC02872, LINC02912, LMNB1, LRRC37A, LVRN, LYN, MAGI3, MAN2C1, MANEA, MAP2K2, MAP3K6, MBD2, MBD3L2, MBP, MCEE, MCM7, MDH1B, MDN1, MEA1, MED20, MEF2C, MEIS1, METTL1, MFHAS1,
MIA2, MID1IP1, MIER3, MIP, MIR22HG, MKRN2, MOCOS, MPHOSPH10, MRI1, MRPL41, MRPL48, MRPS14, MRTFB, MTA2, MTDH, MTERF1, MTFR2, MTHFSD, MTPN, MTRF1L, MTTP, MTX2, MTX3, MYC, NASP,
NAT14, NAT8B, NAXE, NBPF1, NBPF10, NBPF11, NBPF8, NCAPG, NECTIN2, NELFA, NEUROD2, NGLY1, NIFK, NIPA1, NIPA2, NKIRAS1, NKX2-1, NKX2-5, NKX2-8, NKX6-1, NLRP10, NOCT, NOL6, NOTCH2NLA, NPM3,
NR2F2, NRM, NRROS, NSUN5P1, NUDT14, NUP155, OAS1, OAS3, OCIAD2, OGG1, ONECUT2, OR4D11, OR4D9, OTUD7A, OXCT2, OXR1, OXSM, PAK1IP1, PANK1, PAQR4, PCDH10, PCDH9, PCDHGB1, PCDHGB3, PCGF2,
PCYOX1L, PDHX, PDZK1, PEMT, PENK, PERP, PFDN5, PGD, PHAX, PHIP, PHLPP1, PKIB, PLA2G1B, PLAG1, PLCB4, PLEKHF2, PLTP, PNMA8A, PNPLA7, POLI, POLR1B, POLR1G, POLR2D, POLR3A, POLR3G,
POP4, POP5, POTEKP, POU4F1, PPIP5K1, PPP1R13L, PPP1R1B, PPP2R1A, PPP3CA, PRAMEF9, PRCD, PRDM1, PRDM14, PRG2, PRKAG2, PRMT2, PROC, PROK2, PROP1, PRPF8, PRR22, PSMB3, PTBP1, PTEN, PTP4A2,
PTPDC1, PYDC1, QRSL1, RAB13, RAB26, RAB34, RAB37, RAB6A, RAB8B, RACK1, RAI1, RAI14, RAMP3, RARB, RASL11A, RAX, RCL1, RDH8, REXO4, RHD, RIPPLY3, RLN1, RLN2, RND1, RNF19A,
ROBO1, ROBO3, ROBO4, ROPN1L, RPL15, RPL21, RPL23A, RPL28, RPL34, RPL38, RPLP1, RPS15A, RPS16, RPS24, RPS27, RPS27L, RPS5, RSPH3, RTN2, RTN4IP1, RWDD1, RYBP, S100B, SACK1G, SCFD2,
SCLY, SCN7A, SERBP1, SERF1A, SERPINB6, SERPINB9, SF3B5, SGO1, SGO2, SH2D6, SH3GL3, SHOX2, SIN3A, SINHCAF, SIRT4, SIX2, SIX3, SLC11A1, SLC16A6, SLC17A6, SLC1A5, SLC25A15, SLC25A31, SLC25A32, SLC25A4,
SLC26A6, SLC39A11, SLC4A7, SLC5A1, SLC5A7, SLCO5A1, SMAD7, SMARCA2, SMN2, SNRPB, SOHLH2, SORBS3, SOX14, SOX9, SP8, SPART, SPATA31D1, SPATA8, SPC24, SPDL1, SPMIP10, SPOCD1, SPRYD4, SRPK2, SSC5D,
ST8SIA3, STAB2, STC2, STING1, STOML2, STRN4, STX11, STYK1, SULT1C3, SUPT5H, SYBU, TAGAP, TBC1D22A, TBC1D29P, TBC1D2B, TBX2, TCAF2, TCERG1, TECR, TENT5A, THBS4, THOC3, TJP2, TLE1, TMBIM6,
TMCO1, TMEM106A, TMEM14C, TMEM161B, TMEM190, TMEM33, TMEM50A, TMEM68, TMEM86A, TMSB10, TNFAIP3, TNPO2, TOP2B, TP53TG3, TPRKB, TRAF7, TRAPPC6A, TRH, TRIM15, TRIM26, TRIM32, TRIM52, TRIM72, TRIM73, TRMT10A,
TSEN2, TSPAN7, TTF2, TTLL7, TTYH2, TTYH3, TUT1, TXNIP, TYW3, UAP1, UBE2D2, UBE2D4, UBE2F, UBE2I, UCK2, UHMK1, UQCRFS1, UQCRQ, URGCP, USO1, USP48, VASP, VKORC1L1, VLDLR, WDR3,
WDR45B, WDR53, WLS, WT1, WT1-AS, WWC2-AS2, XRCC6, YBX3, YWHAH, YWHAZ, ZBTB12, ZBTB20, ZBTB7A, ZC3H15, ZCCHC2, ZIC2, ZIC5, ZMYM1, ZMYM6, ZNF107, ZNF17, ZNF184, ZNF197, ZNF222, ZNF224,
ZNF225, ZNF226, ZNF230, ZNF234, ZNF236, ZNF24, ZNF256, ZNF322, ZNF343, ZNF345, ZNF35, ZNF396, ZNF418, ZNF425, ZNF429, ZNF430, ZNF471, ZNF493, ZNF518A, ZNF548, ZNF552, ZNF557, ZNF559, ZNF584, ZNF587,
ZNF616, ZNF655, ZNF665, ZNF667, ZNF675, ZNF680, ZNF681, ZNF699, ZNF705A, ZNF708, ZNF714, ZNF786, ZNF790, ZNF818P, ZSCAN25
